oxidoreductase activity, acting on NAD(P)H
Pseudomonas aeruginosa PAO1, Gene Ontology annotations

Catalysis of an oxidation-reduction (redox) reaction in which NADH or NADPH acts as a hydrogen or electron donor and reduces a hydrogen or electron acceptor.

Identifier: GO:0016651
Parent terms: is a oxidoreductase activity
Child terms with annotated genes: NADH dehydrogenase activity (22); NADPH dehydrogenase activity (8); oxidoreductase activity, acting on NAD(P)H as acceptor (4); oxidoreductase activity, acting on NAD(P)H, quinone or similar compound as acceptor (41); oxidoreductase activity, acting on NAD(P)H, oxygen as acceptor (1)
Aspect: molecular function
Evidence codes: IBA biological aspect of ancestor; IEA electronic annotation

Genes annotated directly (3):
- PA1137 (oxidoreductase): enables, IBA
- PA3256 (oxidoreductase): enables, IBA
- PA3491 (electron transport complex subunit C): contributes to, IBA

Genes annotated directly: enables, IEA (7):
- hpaC (4-hydroxyphenylacetate 3-monooxygenase small subunit)
- nuoA2
- nuoD (NADH:-quinone oxidoreductase subunit C/D)
- nuoG (NADH-quinone oxidoreductase subunit G)
- nuoI (NADH-quinone oxidoreductase subunit I)
- nuoK (NADH-quinone oxidoreductase subunit K)
- PA1883 (NADH-quinone oxidoreductase subunit A)

Further genes annotated to more specific terms (42):
- azoR1 (FMN-dependent NADH-azoreductase AzoR)
- azoR2 (FMN-dependent NADH-azoreductase)
- azoR3 (FMN-dependent NADH-azoreductase)
- msuE (FMN reductase MsuE)
- ndh (NADH dehydrogenase)
- nqrA (Na(+)-translocating NADH-quinone reductase subunit A)
- nqrB (Na(+)-translocating NADH-quinone reductase subunit B)
- nqrC (Na(+)-translocating NADH-quinone reductase subunit C)
- nqrD (Na(+)-translocating NADH-quinone reductase subunit D)
- nqrE (Na(+)-translocating NADH-quinone reductase subunit E)
- nqrF (Na(+)-translocating NADH-quinone reductase subunit F)
- nuoB (NADH-quinone oxidoreductase subunit B)
- nuoE (NADH-quinone oxidoreductase subunit E)
- nuoF (NADH dehydrogenase I subunit F)
- nuoH (NADH-quinone oxidoreductase subunit H)
- nuoJ (NADH-quinone oxidoreductase subunit J)
- nuoL (NADH-quinone oxidoreductase subunit L)
- nuoM (NADH-quinone oxidoreductase subunit M)
- nuoN (NADH-quinone oxidoreductase subunit N)
- PA0853 (oxidoreductase)
- PA1024 (nitronate monooxygenase)
- PA1056 (monovalent cation/H+ antiporter subunit D)
- PA1204 (NAD(P)H-dependent FMN reductase)
- PA1224 (NAD(P)H dehydrogenase)
- PA1225 (NAD(P)H dehydrogenase)
- PA2280 (hypothetical protein)
- PA2580 (hypothetical protein)
- PA2680 (quinone oxidoreductase)
- PA2691 (hypothetical protein)
- PA3435 (flavodoxin)
- PA3446 (NAD(P)H-dependent FMN reductase)
- PA3567 (oxidoreductase)
- PA3723 (FMN oxidoreductase)
- PA4513 (oxidoreductase)
- PA4657 (hypothetical protein)
- PA4975 (NAD(P)H quinone oxidoreductase)
- PA5190 (nitroreductase)
- qor (oxygen-dependent quinone oxidoreductase)
- sth (soluble pyridine nucleotide transhydrogenase)
- wbpA (UDP-N-acetyl-d-glucosamine 6-dehydrogenase)
- wbpB (UDP-N-acetyl-2-amino-2-deoxy-D-glucuronate oxidase)
- wrbA (NAD(P)H dehydrogenase)
